hsa-miR-608
Homo sapiens, Harmonizome dataset TargetScan Predicted Conserved microRNA Targets

microRNA 608. microRNAs (miRNAs) are short (20-24 nt) non-coding RNAs that are involved in post-transcriptional regulation of gene expression in multicellular organisms by affecting both the stability and translation of mRNAs. miRNAs are transcribed by RNA polymerase II as part of capped and polyadenylated primary transcripts (pri-miRNAs) that can be either protein-coding or non-coding. The primary transcript is cleaved by the Drosha ribonuclease III enzyme to produce an approximately 70-nt stem-loop precursor miRNA (pre-miRNA), which is further cleaved by the cytoplasmic Dicer ribonuclease to generate the mature miRNA and antisense miRNA star (miRNA*) products. The mature miRNA is incorporated into a RNA-induced silencing complex (RISC), which recognizes target mRNAs through imperfect base pairing with the miRNA and most commonly results in translational inhibition or destabilization of the target mRNA. The RefSeq represents the predicted microRNA stem-loop. [provided by RefSeq, Sep 2009] (NCBI Entrez Gene Database, 693193)

Link: http://www.targetscan.org/cgi-bin/targetscan/vert_70/targetscan.cgi?mirg=hsa-miR-608
Set type: microRNA
Association: target gene-microRNA associations predicted using conserved miRNA seed sequences
Measurement: association by computational motif search

Genes (273):
NRIP2, TMEM61, VAT1, WFIKKN2, SEMA4G, SLC41A1, PALLD, ATP1B2, QTMAN, DNAJC8, TPM3, MDGA1, ZCCHC17, MEOX1, SSH2, NR4A1, EEF1A1, SRCIN1, RTN4R, PHB1, LRP4, IGFBP5, MAP1A, CHRM1, HUWE1,
MLEC, VAMP5, ENG, TTBK1, MAZ, YBX2, HDGF, TNFAIP1, BHLHE41, KCND1, EIF5A, GIT1, SCN2B, RNF121, CDC42BPG, AP2A1, NF2, YTHDF2, PORCN, WNT4, UBE2Z, DNAJB5, FZD4, HIVEP2, FBXO46,
ADCYAP1R1, EPHA8, DDA1, DIPK2B, SHB, PPP1R9B, FOXO4, MTSS2, IGLON5, FXYD7, FCMR, RNASEH2C, PBX2, SNX29, ERF, P2RX6, LMOD1, PTGIR, ADISSP, SIX3, PCDHGB1, PCDHGB2, PCDHGB3, PCDHGB7, PCDHGB6,
PCDHGB5, PCDHGB4, OSBPL9, PCDHGA11, NHEJ1, PCDHGA9, PCDHGA7, PCDHGA6, PCDHGA1, PCDHGA3, PCDHGA2, PCDHGA8, KIF21B, PCDHGA5, PCDHGA12, PCDHGC4, PCDHGA10, PCDHGC3, PCDHGA4, PCDHGC5, F5, UBE2Q1, FCHSD1, SLC1A7, C1QL4,
RFX1, NUMBL, SNX19, AP1B1, SPTBN4, TMBIM6, EFNB1, MMP24, AQP6, POU4F1, KCTD12, PDE1B, NPTXR, CBX5, ELAVL3, BAIAP2, PCBP2, STN1, ZBTB7A, CYGB, CDKN2B, KCNC4, ZNF362, STUM, ATXN7L3,
EFNB3, FNDC10, PRKCG, ZMYND11, FAM107A, SHANK3, NEXMIF, PAX8, MAPK8IP3, PLXNB2, RAI1, CRX, ADGRL1, TSPAN9, EXTL3, TXLNA, PPP6R1, FSCN3, COTL1, SLC7A8, ASIC1, POM121C, FZD8, FAM219A, POM121,
SPTB, RASL10B, WDTC1, LMX1B, FHIP2B, CLIP3, OLFML2A, CD40LG, SRCAP, KCNQ4, DCAF7, MDK, SAP30BP, PEDS1, STAT3, BRD4, PPFIA4, KCNE5, BLCAP, C1orf21, INTS3, SCRT1, CHD3, ACVR2B, THTPA,
PADI2, KCNH1, DLX6, PKM, BRSK1, NRXN2, NUPR1, ZKSCAN8, LRTOMT, ZNF385A, PLD3, ARMH3, NCDN, GIGYF1, LPCAT3, MNT, THRAP3, DHCR24, WDR82, CDC42EP1, SLC68A1, NPAS4, PIP4K2C, SRF, GANAB,
NKX3-2, MYLK2, HCFC1, NACC1, LDB1, ECE1, FYCO1, CPSF7, YPEL4, AK1, DMPK, CADM3, TMEM178B, PABPC1L2A, UBE2W, PABPC1L2B, NCAN, PRCD, CPLX2, PURB, CNNM1, CISD3, CABP1, PSMD9, ISYNA1,
ANKRD52, TNFAIP8L2-SCNM1, SCNM1, CNIH2, APLNR, RAPGEFL1, FOXP4, SMG5, KMT2D, ZFHX2, DAGLA, SMARCD1, PAGR1, EPOP, CDK5R2, SOX12, ANKRD13B, AAK1, HRH3, MAP2K7, MEF2D, SPRY4, PPP1R16B, BACE1, CAMK2N2,
TRAPPC14, B3GNT7, FMNL3, KCNAB2, STX1B, POU2F1, BAHCC1, PTPRT, MARK2, CNTN2, TRMT61A, ANTXR1, CNP, CDK5R1, GATAD2B, ZNRF1, AMOTL1, NXF1, DLG3, OPA3, ZNF592, UBN2, NDOR1
